Phenotype: Transient nephrotic syndrome
Species: Homo sapiens
Database: Human Phenotype Ontology gene annotations
Identifier: HP:0008695
Synonyms: Transient nephrosis
Parent terms: is a Nephrotic syndrome

Genes with this phenotype in their diseases (1):
- SLC35A2 (solute carrier family 35 member A2): SLC35A2-CDG (ORPHA:356961, very rare)
